# bacterial sepsis

Organism: Mus musculus
Source: Alliance of Genome Resources disease annotations
Evidence codes: IEA electronic annotation

A bacterial infectious disease has material basis in Bacteria.

Associated genes (2):
- Lbp (lipopolysaccharide binding protein): implicated via orthology, IEA based on Lbp (Rno) | marker via orthology, IEA based on LBP (Hsa)
- Trem1 (triggering receptor expressed on myeloid cells 1): implicated via orthology, IEA based on Trem1 (Rno); IEA based on TREM1 (Hsa)

Identifier: DOID:0040085
Parent terms: is a bacterial infectious disease; is a Sepsis
